Organism: Homo sapiens
Source: Human Reference Atlas ASCT+B tables
Organ: allen brain
References: Siletti, Kimberly et al. 2022. "Transcriptomic diversity of cell types across the adult human brain." bioRxiv. https://doi.org/10.1101/2022.10.12.511898; https://doi.org/10.1101/2022.10.12.511898

Gene markers (5):
- SST (somatostatin)
- RSPO3 (R-spondin 3)
- SOX6 (SRY-box transcription factor 6)
- SEMA3A (semaphorin 3A)
- TRPC7 (transient receptor potential cation channel subfamily C member 7)

Cell type: MGE_249, allen brain
Located in: gray matter of forebrain
